lamellipodium
Danio rerio, Gene Ontology annotations

A thin sheetlike process extended by the leading edge of a migrating cell or extending cell process; contains a dense meshwork of actin filaments.

Identifier: GO:0030027
Parent terms: is a plasma membrane bounded cell projection; part of cell leading edge
Child terms with annotated genes: lamellipodium membrane (8)
Aspect: cellular component
Evidence codes: IBA biological aspect of ancestor; IEA electronic annotation; ISS sequence or structural similarity

Genes annotated directly (1):
- abitram (actin binding transcription modulator): is active in, IBA | located in, ISS; IEA

Genes annotated directly: located in, IEA (35):
pstpip1a srgap2 arhgef7a evlb arpin cyfip1 enah nme2b.1 scrib dgkza inppl1b nav3 swap70b dgkzb capgb rock1 swap70a evla scinlb arhgef6 snx1a inppl1a itgb1a cdc42bpab capga
palld igf2bp1 scin itsn1 abracl pkn2b cdc42bpb angptl3 cdc42bpaa cttn

Genes annotated directly: is active in, IBA | located in, IEA (8):
coro1ca, abi2b, abi1a, arhgef7b, abi2a, abi3a, abi1b, dbnlb

Genes annotated directly: is active in, IBA (12):
- abi3b (ABI family, member 3b)
- amot (angiomotin)
- arhgap31 (Rho GTPase activating protein 31)
- cdh2 (cadherin 2, type 1, N-cadherin (neuronal))
- coro1cb (coronin 1Cb)
- fscn1b (fascin actin-bundling protein 1b)
- si:ch73-362m14.4 (si:ch73-362m14.4)
- si:dkey-23k10.3 (si:dkey-23k10.3)
- si:dkey-40c11.2 (si:dkey-40c11.2)
- wasf2 (WASP family member 2)
- wasf3a (WASP family member 3a)
- zgc:109889 (zgc:109889)

Genes annotated directly: located in, ISS; IEA (5):
phactr4a, phactr4b, rab13, sh3rf1, shtn1

Further genes annotated to more specific terms (8):
antxr1a antxr1b antxr1c antxr1d fap fermt2 nckap1 vaspb
